Organism: Homo sapiens
Source: GeneSigDB
Tissue: Breast
Study organism: Human
Platform: affy_U133A
Source paper: PMID 15897907, SuppTable51

Genes (267):
GSTM1 CDH1 MSX2 PPM1H RFC3 POSTN DNPH1 CP CPA3 NPEPPS LXN RNASE4 MLLT11 MED24 PLK2 TPM4 BLVRA WNT5A NT5DC2 EFNB2 COL6A3 SMARCE1 GRB7 PIR GALNT3
PIK3R1 FMOD SIAH2 PTPRK TGFBR3 ANXA9 LAMC2 AC040173.1 AKR7A2 PSMB10 AQP3 JUP PLSCR1 SLPI SELENBP1 TMSB15B FZD6 TAP1 ID4 GLDC ACADSB FABP7 NLRP2 KCNK1 GATA3
F2R COLEC12 NAIP STOM CCL18 REEP5 ELF3 WWP1 EPHX2 PLOD2 TRIM29 PTPRN2 GALNT10 ATP6V1G1 SDC2 NDP LRBA AGTR1 JADE2 PSPH AKR1C3 BST2 MYOF SLC39A6 FZD7
S100P GSTT1 IGFBP5 RHOB CNIH4 AC139495.1 MKNK2 CHI3L2 GSTP1 SERPINH1 SCRN1 CXCL1 CRABP1 ESR1 CCND1 PREP IGF1R CYB5A CENPN ERBB2 COQ8A SCUBE2 C14orf132 TUSC3 RALGPS1
AMFR ACSL1 FOXC1 PRDX4 PBX1 TFPI2 ATP6V0B SH3YL1 MUC1 RAB31 BMI1 CYBRD1 HEXIM1 MT1G IGFBP2 RABEP1 ZFP36L2 BEX3 GSTM3 PPIF GSE1 QDPR PAM IRS1 XBP1
ETFA ASF1A KDM4B SERPINA1 PLAAT3 ALDH3A2 HSPB8 DHRS7B ACAA2 GDPD3 MAP2K4 SLC49A3 CTPS1 MCCC2 FGFR4 PDK3 HMGCS2 YBX3 MRPS14 LAPTM4B YBX1 MED13L IFI6 HSD17B4 FLNB
INPP4B ANXA8 FADD ANK3 CFB ACOX2 CACYBP PAPSS2 GABRP FXYD3 TRPS1 FJX1 GGH CX3CL1 NRBF2 CLN5 NAT1 ACTG2 ZIM2 AC073610.5 TCN1 KIT SCNN1A STX7 KDELR2
PRKACB F11R TNC SGCE FMO5 EBNA1BP2 BMERB1 GPX4 PLAAT4 MX1 NRG1 UBA1 SQLE VAV3 VGLL1 RSU1 CCNE1 CAMK2N1 ABLIM1 ITGB1BP1 KRT5 PEA15 KDELR3 PRAME CDC42BPA
ECHDC1 PLAT HOXB6 C4B CYFIP2 BTG3 NQO1 GRIA2 AP2S1 MTSS1 AC159540.1 CKMT1A CD47 FZD4 CDH3 TMEM268 STK24 IFRD1 BTN3A3 TP53BP2 CD24P4 CRABP2 GPI LPGAT1 TCEAL1
CA2 SAT1 MED1 MAST4 ABCD3 ANP32E ECHDC2 FBP1 LRRFIP1 CALU ANKRD27 ADAM9 PON3 CRAT MB TMSB15A CLU CNN3 COX6C DUSP4 NEK4 H1-0 ITPRID2 APOD ACSF2
PNPLA4 TFAP2B ADRA2A ALCAM NUDT15 PDGFRA S100A11 H2BC21 MPHOSPH6 CITED2 LTF TFF3 SEMA3C Y_RNA FZD1 SEC16A CEACAM6

Signature: Breast_Farmer05_269genes__basal_apocrine_luminal
Breast Cancer Molecular Subtype Geneset from Figure 2A . 269 nonredundant Affy U133A probesets that map to the Stanford 'intrinsic' molecular subtypes of breast cancer gene list  (Perou et al.  2000). GeneList was obtained from Cluster Data is Supplementary Data Sheet 5 Dropped data columns in http://www.nature.com/onc/journal/v24/n29/extref/1208561x8.xls  saving only UNIQID and NAME. Removed second & third header row. Splitted NAME into Gene Symbol  Chromosome Map and NAME 
